Organism: Homo sapiens
Source: KEA3, Cheng.PPI library
Content: binding partners compiled by Cheng and colleagues

Interacting proteins (31):
SPC25, NDEL1, APC, HDAC1, NUF2, MIS12, SIRT5, EIF4EBP1, NSL1, UBR5, CDC20, PLK1, BUB3, DSN1, ARIH2, ZWINT, BUB1B, RAE1, CDK1, ZW10, AP4B1, HDAC3, CRK, RDH12, SPC24,
AP3B1, NDC80, KNL1, AP2B1, SVIL, AP1B1

Kinase: BUB1 (BUB1 mitotic checkpoint serine/threonine kinase)
